Organism: Bos taurus
Source: Gene Ontology annotations
Aspect: biological process
Evidence codes: IBA biological aspect of ancestor; IDA direct assay; IEA electronic annotation; IMP mutant phenotype; ISS sequence or structural similarity

Genes annotated directly (5):
- INS (insulin): involved in, IDA (happens during lactation) PMID:12881203
- GHRL (ghrelin and obestatin prepropeptide): involved in, ISS
- NNAT (neuronatin): involved in, IBA
- UCN3 (urocortin 3): involved in, ISS; IEA
- GHRH (growth hormone releasing hormone): involved in, IMP PMID:19098253

Genes annotated directly: involved in, IEA (9):
- ADCY8 (adenylate cyclase 8)
- BLK (BLK proto-oncogene, Src family tyrosine kinase)
- GCK (glucokinase)
- GPER1 (G protein-coupled estrogen receptor 1)
- IRS2 (insulin receptor substrate 2)
- MCU (mitochondrial calcium uniporter)
- NEUROD1 (neuronal differentiation 1)
- NLGN2 (neuroligin 2)
- PDX1 (pancreatic and duodenal homeobox 1)

Further genes annotated to more specific terms (13):
BAIAP3, CACNG4, MLXIPL, GPLD1, EFNA5, CACNA2D1, TRPM5, GCG, NR1H4, ABCC8, RFX6, PPP3CB, RAC1

GO term: positive regulation of insulin secretion
Any process that activates or increases the frequency, rate or extent of the regulated release of insulin.
Identifier: GO:0032024
Synonyms: up regulation of insulin secretion; up-regulation of insulin secretion; upregulation of insulin secretion
Parent terms: is a positive regulation of protein secretion; is a regulation of insulin secretion; is a positive regulation of peptide hormone secretion
Regulates: positively regulates insulin secretion
Child terms with annotated genes: positive regulation of insulin secretion involved in cellular response to glucose stimulus (13)
